Set: sperm pseudopod variant WBPhenotype:0000509
Species: Caenorhabditis elegans
Database: WormEnrichr library Phenotypes WormBase 2018
Set type: genes associated with a phenotype

Genes (17):
- cgh-1 (ATP-dependent RNA helicase cgh-1)
- elt-1 (GATA-type domain-containing protein;Transcription factor elt-1)
- F43G9.15 (ncRNA)
- fer-1 (C2 domain-containing protein;Sperm vesicle fusion protein fer-1)
- inpp-5K (Inositol polyphosphate 5-phosphatase)
- unc-15 (Paramyosin)
- unc-22 (Twitchin;non-specific serine/threonine protein kinase)
- unc-23 (BAG domain-containing protein)
- unc-45 (UNC-45/Cro1/She4 central domain-containing protein)
- unc-52 (Basement membrane proteoglycan;Basement membrane-specific heparan sulfate proteoglycan core protein;Ig-like domain-containing protein)
- unc-54 (Myosin-4)
- unc-60 (Actin-depolymerizing factor 2)
- unc-78 (Actin-interacting protein 1)
- unc-82 (Protein kinase domain-containing protein)
- unc-87 (Protein unc-87)
- unc-89 (Muscle M-line assembly protein unc-89)
- unc-90
